Rest (RE1-silencing transcription factor) (part 1 of 4)
Mus musculus, UniBind robust binding sites

Method: ChIP-seq peaks with a well-placed motif match, within 1000 bases of a transcription start site; from most of the collection's experiments

Genes with a site, most supported first (13349):
Xkr4 Nms Vwc2l Oprm1 Gpr6 Slc39a3 Tph2 Kcnip1 Fbll1 Gabrg2 Glra1 Kcnh4 Rundc3a Tha1 Syndig1l Scgn Trpc7 Cartpt Ogdhl Nefm Marchf11 Scrt1 Lrrc24 Sst Mir7b
A230051N06Rik Alk Celf4 Golga7b Cacna1b Grin1 Lhx3 Scn2a Bdnf Gm45346 Xkr7 Mmp24 Gdap1l1 Gria2 Chrnb2 Olfm3 Dlgap3 Plch2 Gm43851 Cplx1 Svop Rph3a Vgf Nxph1 Cntnap2
Iqsec3 Gm42738 Gpr19 Gm20715 ENSMUSG00000109509 Rtbdn Scn3b Celf6 Cpne4 Celsr3 Hhatl L1cam Cnga3 Syt14 Vip Diras1 Gm16099 Ccdc92b ENSMUSG00000093164 Rab37 Tmem179 Nrsn1 3110006O06Rik Htr1a Cadps
Lrit2 Slc35f4 Gm9748 Krt86 Tsr3 Gnptg Akain1 ENSMUSG00000096988 Kcnk12 Nrxn1 Adcyap1 Syt4 Prune2 Gpr158 Npdc1 Fam163b Barhl1 Chgb Snap25 Pcsk2 Pcsk2os1 Crh Hcn3 Clvs1 Calb1
Dnajc6 Gabrd Srrm4 LOC118567373 Cpne9 Rtn2 Ttc9b Slc6a5 Slc17a6 Ap3b2 Tlcd3b Unc13a Trim67 Drd2 Scamp5 Cplx3 Grm2 Adgrb3 Amer3 ENSMUSG00000045815 Scg2 Cntnap5b Tnr Grm1 ENSMUSG00000037747
Acsl6 Mir132 Mir212 1700016P03Rik Sez6 Pomc Gm20208 Mapk11 Synj1 Kmt5b Yif1a Prlhr ENSMUSG00000075036 Ctxn2 Kcnb1 1110018N20Rik Stmn3 Ucn Or6z3 Hs3st2 Gm45110 Tcerg1l Spire2 Scg3 Ankrd34c
Marchf4 Nyap2 Cntnap5a Gm17916 Ntsr2 Slc26a4 Trim9 ENSMUSG00000112945 Chga Unc79 Slitrk1 Kcns2 Mapk8ip2 Letmd1 ENSMUSG00000097827 Stxbp5l ENSMUSG00000049202 Chka Nrxn2 Gad2 Slc12a5 Schip1 CK137956 Ctbp1 ENSMUSG00000086054
Hnf1aos2 Gm43122 Lrp3 Ric3 Agpat5 Gabarapl2 Scap Chpf Tmem198 Dpp10 Mterf2 Nabp2 ENSMUSG00000065201 Mir1932 Ptprn2 Gm47660 Pde4d Madd Disp2 Mir124a-3 ENSMUSG00000098051 Hes2 Htr5a Tmem178b Gm26833
Npas1 Gm44954 Ppfia3 Slc5a11 Gm45678 Glra3 Pgbd5 Bsn Dner Mir5126 Kcnh6 Fgf12 Dlgap1 ENSMUSG00000117650 Rell2 Gm36092 Trpm3 Hrh3 Fstl5 Zfp113 Zfp579 Lypd11 ENSMUSG00000110195 Atp6v1b2 Slc18a1
Gm37247 Gdap1 Abcb6 Tsen54 Caskin2 Sirt7 Mir6936 Insm2 Tppp Gm15912 Carmil3 Enox1 Cyc1 Paqr4 Tigd3 Kcnt1 Scrt2 Src Ca3 Gm31693 Pex5l Celf3 Cimap2 Gm13115 Tmem128
Foxn4 Bicdl1 Actl6b Sptbn4 Gm45311 Cacng3 Ank1 Gm30606 Gm37714 ENSMUSG00000103785 Ctnnb1 Glra2 ENSMUSG00000101751 Neurod4 ENSMUSG00000025867 Gm46419 ENSMUSG00000114369 Cacng2 ENSMUSG00000092375 Drd3 Haghl Qsox2 AU040320 Ncdn Pclo
Fis1 Ccer2 Mir9-3hg ENSMUSG00000086414 Sez6l2 Asphd1 Smpd3 Chrna3 ENSMUSG00000111235 Syp Plcd4 Lrp11 ENSMUSG00000076228 Gm16106 Ctdsp2 Zfp672 ENSMUSG00000087347 Ankrd13b Omg Ramp2 Actn2 H1f4 Ccar2 Bdh1 Gm15743
Cntnap5c Coxfa4l3 Gm14397 Rest Cabp1 Tmcc1 Gm45402 Gpr26 Brsk2 Letm2 ENSMUSG00000043794 Aprt Ddx25 Pus3 Snrk Bex2 Sntg1 Unc80 Ogdh Sh3bp5l Gps2 ENSMUSG00000097847 Elovl2 Dnajc9 Gm4131
Rxfp3 Sec14l5 Hes1 Lhfpl5 H2-T23 Kcnh8 Gm27217 Ttll11 Zswim5 Hpca Hmgn2 Nppb Tbc1d14 Rab28 Polr2b Noa1 Coq5 Diablo Gm49027 Zfp638 Tmem145 Kcnc1 Otud7a 4930554H23Rik Gucy2d
Gm45786 Zdhhc7 Bsx Snx1 Dnah7a Ascl5 Rgs7 Atf3 Gna15 Or4d1 Krt10 Dnmt3a Six6 Zdhhc22 Tfrc Gm38225 Gfi1b Rabgap1 Mapk8ip1 Ckmt1 Cyb5rl Cyp51 Hnrnpd Grid2ip Gsx1
Casd1 Slc8a2 Crtc1 Mlkl Mon1b Tmprss13 Rab39a Stag1 Syn1 ENSMUSG00000103001 Slc25a35 Tlcd3a Gm12359 Casc3 Grk6 Zswim8 Abcc5 Kalrn Kazald1 Psd Lamp5 Rnf13 Mef2d Gm12442 Mob3c
Dr1 Galnt9 Cit Taok3 Gm27033 ENSMUSG00000092625 Zfp784 Zfp788 Ppme1 C2cd3 Tial1 Gm32816 Scart1 ENSMUSG00000076944 Zswim4 Tbcel Lgr6 Ahi1 Lgr5 Mir26a-2 ENSMUSG00000080487 Or1e1 Taf15 Ppm1d Smim5
Adgrb1 ENSMUSG00000093340 Prm1 Prm2 Gm49678 Ncam2 Gm26885 Sfxn4 Cry2 Dnajc17 Zfyve19 Zfp661 Gnas Alg2 Sec61b B230208B08Rik Ago1 Ajap1 Sgcb Gm43799 Usp46 5430416N02Rik ENSMUSG00000098711 ENSMUSG00000098793 Gm42690
Nudt9 Gm43545 Gpr146 Asns Zfp783 Tmem43 Chchd4 Tmem121b Inpp5f Gm43580 Rab11fip1 Or2z8 Or2z9 ENSMUSG00000083586 Prdm10 ENSMUSG00000097322 Zfp660 Slco5a1 Pnkd Os9 Rab11fip4os2 Gm33680 Wdr89 Entpd5 Bbof1
Zmynd11 Nell2 Tomm70a Pim1 Tsbp1 ENSMUSG00000082103 Abcc10 Gm31143 Nlrc4 Ankhd1 Onecut2 Eml3 Rom1 Fads1 Epc2 Dusp2 Crls1 Gm14104 Wars2 Atp1a1 Gclm Gm43568 Letm1 Ddx55 Epo
Gnb2 Akt1s1 Mir707 Nav2 Bmal1 Nfat5 Zcchc14 Gm25166 Ino80dos Aamp Dip2a Csnk1g2 Gm8188 Gns Cnrip1 Hnrnpab Cltc Gm11729 Atxn7l1 Dhrs7 Tmem229b Ppp4r4 ENSMUSG00000082362 Crip2 Gm48544
Rnf44 Nr1d2 Gm18812 Tmem65 Cpsf1 Abhd10 Donson Hlcs Lnpep D17H6S53E Gm20522 Gm20508 Tgif1 Gm54420 Gpr137 Bad Pdzd7 Gm50430 Tor1b Nr6a1 Acvr1 Scg5 Tubgcp4 Zscan29 Trpm7
Nop56 Ap5s1 Ppdpf Lamtor5 Tmem234 Eif3i Zfp46 Dffb Cep104 Tomm7 Gm55902 Paxip1 Nelfa Gm43182 Thoc2l Chek2 Hscb Gm13842 ENSMUSG00000106825 Zfp282 Pde1c Krcc1 Mir8112 Gpatch1 Gm44745
Nrg1 LOC139432820 Gm27030 Uqcrc1 1700048O20Rik Gm49343 Glra4 Atp6v1h Kansl3 Inpp4a ENSMUSG00000102231 Wdr12 Zbtb37 Gas5 Gm26224 Gm22357 Gm22489 Klhl20 Fmn2 Adat2 Pex3 Gtf3c6 ENSMUSG00000065870 Snord3a Amd1
Ostm1 Sar1a ENSMUSG00000112581 Gstt2 Gatd3a Timm13 Metap2 Ndufa12 Mrpl42 Drg1 Urgcp Ddx56 Slc36a1 2810021J22Rik Cdk5r1 Psmd3 ENSMUSG00000085955 Slc25a19 Hgs Arl16 Ifrd1 Gm7008 Mir1938 Cfl2 ENSMUSG00000113209
Mbip Mthfd1 Gm47525 Zfp410 Gm47484 Cipc Psmc1 Calm1 Ddx24 B3galnt2 H3c2 ENSMUSG00000106203 Ankra2 Utp15 Cdk7 Cwc27 Srek1ip1 Depdc1b ENSMUSG00000090358 Rab3c Psmd6 Chd8 Gm43766 Cpap Rims2
Eif3e Exosc4 Zfp7 Gm49527 Tob2 Gm49476 ENSMUSG00000076258 Gspt1 Mir1945 Xxylt1 Ncbp2 Ncbp2as2 Wdr53 Fbxo45 Lrch3 Osbpl11 Gtpbp8 Smim11 Cuta Zfp799 Nelfe Skic2 Slc25a27 Cyp39a1 Slc29a1
Gm9320 Gm19696 Jakmip2 1810055G02Rik Gm36608 Slc29a2 Minpp1 Gm54639 Zdhhc16 Exosc1 Cnnm2 Hacd1 Gm13327 0610009E02Rik Mrps2 Ralgds Upp2 Phospho2 Cfap210 Usp8 Stard7 ENSMUSG00000103957 Morrbid Ctnnbl1 Fitm2
ENSMUSG00000053353 Abhd18 D3Ertd751e Sclt1 Cog6 Kpna4 Pias3 Prmt6 ENSMUSG00000105509 Adh5 Ndufaf6 Osgin2 Rmdn1 Tstd3 Ago3 Slc9a1 Mir5122 Fastk Abcf2 Ube3c Tada2b Cfap184 Gm43721 Lias Rpl9
Pds5a Slc30a9 Lin54 Acad12 Eif4h ENSMUSG00000090873 Cox19 Actb Zfp12 Tmem130 Pds5b Mob1a Cct7 Pradc1 Rbsn Lmcd1 Hnrnpf Aebp2 Rps5 Zfp61 ENSMUSG00000108592 Zfp619 Gm44822 Sec11a Clpb
Nrip3 Ctr9 Rexo5 Eri2 Tufm Cdipt Cdiptos Timm44 ENSMUSG00000087876 Lig4 Upf3a Tacc1 Sap30 Zfp963 Gatad2a Colgalt1 Usp38 Rfx1 Chd9 Gm45640 Pard6a Acd Slc7a6os Prmt7 Pdf
Ddx19b Dynlrb2 Zc3h18 Cdt1 Fanca Gm11168 Slc37a4 Cep164 Glce Mir5133 Ccpg1 Pierce2 Syncrip Tusc2 Ptpn23 Fmr1 ENSMUSG00000098736 Cspp1 Gm38135 Tpp2 Gls Ormdl1 Pms1 Gm28778 Sf3b1
Fam117b Cnppd1 Dnpep Trip12 Fbxo36 Cops7b Ngef Gin1 Ppip5k2 Kdsr Yod1 Rassf5 Snrpe Uchl5 Ro60 Gm29170 Stx6 Dcaf6 Dusp12 Gm26620 Pfdn2 Nit1 Dcaf8 Fh1 Coq8a
Nvl Cnih4 Degs1 Bpnt1 Eprs1 ENSMUSG00000097261 Pacc1 Utp25 Lamb3 Cnksr3 Pcmt1 Rwdd1 Gm48045 Tspyl1 Rpf2 Cdk19 ENSMUSG00000038491 Sec63 Atg5 Asf1a Mcm9 Lims1 Slc25a16 Pttg1ip Pfkl
Cdc34 Polr2e 2310011J03Rik Mbd3 Rexo1 Mknk2 Ap3d1 Dot1l Sppl2b Dohh Fbxo7 ENSMUSG00000097692 ENSMUSG00000054027 Lta4h Amdhd1 Ccdc38 Rap1b Lemd3 Pip4k2c Atp5f1b Snord59a ENSMUSG00000111947 Baz2a Rps26 Ikzf4
Rnf185 8430429K09Rik Mtmr3 Ube2d-ps Nudcd3 A730071L15Rik Zmiz2 C1d Actr2 Wdpcp Mdh1 Stk10 Fbxw11 Tbc1d9b Jade2 Skp1 Hspa4 Cnot8 Iba57 2310033P09Rik ENSMUSG00000072898 Nt5m Drg2 Zkscan6 Rpl26
Senp3 Tnfsf13os Med11 4933427D14Rik Gm57849 Dph1 Myo18a Fam222b Tmem97 Crlf3 Appbp2 Appbp2os Rundc1 Gm27029 Ptges3l Rpl27 Nbr1 Brca1 Mpp2 G6pc3 Snord104 Gm22711 ENSMUSG00000105884 Pitpnc1 Nat9
Slc38a12 Mrpl58 Exoc7 Engase Rptor Cep131 P4hb Alyref Atad2b Ttc32 Ccdc71l Heatr5a Gm47452 L2hgdh Dmac2l Zfyve26 Ttll5 Erg28 Rps6ka5 Trip11 ENSMUSG00000093579 Papola Esyt2 Tasor2 Gm36525
Cdk13 E2f3 Irf4 Prpf4b Cdyl Pak1ip1 A730081D07Rik Mcur1 Tpmt Kdm1b Bicd2 Isca1 ENSMUSG00000089875 Zfp87 Gm26965 Slc12a7 Rfesd Lysmd3 Polr3g Mblac2 Polk Cert1 Btf3 Gm9828 Tnpo1
Mccc2 Kdg4 Ccnb1 Ercc8 Ndufaf2 Usp54 ENSMUSG00000099966 Vcl Adk Rps24 Phf7 Mettl6 Timm23 Parg Wdhd1 Socs4 Gm49150 Abhd4 Tm9sf1 Gm49747 Cbln3 Khnyn Mphosph8 Btf3-ps18 Rcbtb1
Mtmr6 Slc25a30 Pou4f1 Pcca Ptger4 Amacr ENSMUSG00000088803 Stk3 Pabpc1 Deptor Atad2 Scrib Plec Eif3d Triobp Gcat Fam227a Tomm22 Rangap1 Ccdc134 Tbc1d22a Alg10 Mir7648 Redic1 Prkag1
Pcbp2 ENSMUSG00000052414 Atf7 ENSMUSG00000005983 Ift38 ENSMUSG00000103481 Mettl22 Bfar Pphln1-ps1 Yars2 Top3b Lztr1 Vps8 Rfc4 ENSMUSG00000116733 Rubcn Fyttd1 Riox2 Pigp Ttc3 Dynlt1b Wtap Pdcd2 Flywch1 E4f1
Hagh Fahd1 Pigq Atp6v0e Kifc5b Wdr4 Gm50103 U2af1 Brd4 Gm26549 Tap1 Psmb9 Dnph1 Ubr2 Dpp9 Kdm4b Pja2 Ankrd12 Ppm1b 1110020A21Rik Calm2 Rmc1 Epb41l4aos Gm23639 Egr1
Sil1 Gm50149 Lars1 Csnk1a1 Grpel2 1500015A07Rik Spire1 Psmg2 Cep76 Ptpn2 Seh1l Gm26910 Rnmt Mims1 BC031181 Gm50313 Adnp2 Naa12 Txnl4a Slc66a2 Ctdp1 Ndufv1 Rbm4b Ccs Ccdc87
Rab1b Atg2a Atl3 Nxf1 Ddb1 Tkfc Zfp91 Lpxn Gm44505 Psat1 Zfand5 1110059E24Rik Abhd17b Slc25a28 BC037704 ENSMUSG00000117848 Oga Pprc1 Mxi1 Taf3 Pfkfb3 Arl5b Nsun6 Nelfb Tubb4b
Dnlz ENSMUSG00000086779 Crat Ptpa Exosc2 Cntrl Rbm43 Ubr3 Gorasp2 Gm26558 Pdk1 Sp3 Lnpk ENSMUSG00000087205 Slc35c1 Cstf3 Emc7 Srp14 Rmdn3 Ino80 Chp1 Exd1 Serf2 Wdr76 Spg11
Dut Ncaph Mrps5 Mrps26 4930473A02Rik Tasp1 Ralgapa2 Nsfl1c Psmf1 Zfp341 ENSMUSG00000097602 Chmp4b Gss ENSMUSG00000085010 Uqcc1 Nfs1 Romo1 Rbm39 Rab5if 5430405H02Rik Srsf6 Trp53rkb Arfgef2 Adrm1 Cables2
Rtel1 Hps3 Tbl1xr1 Prkci Mfsd8 Gm2011 Larp1b Noct 4930577N17Rik Ndufc1 Selenot Rsrc1 Ppm1l Gm10710 Cks1b Shc1 Pygo2 Ints3 Prpf3 Gm26594 Rnf115 Polr3c Sec22b Gm15999 Wdr77
Atp5pb Gm42890 Ahcyl1 Taf13 Clcc1 Slc72a1 Rpl34 Gm42997 Dnajb4 Pigk Tmem68 Tgs1 Ubxn2b Ccdc107 Rmrp Tln1 Creb3 Dcaf10 Fktn Ctnnal1 Ccdc171 Itgb3bp Jak1 Mier1 Dnai4
Pars2 Orc1 Prpf38a ENSMUSG00000028698 Prdx1 Eif2b3 Zfp691 Foxj3 Rragc Gm12905 Utp11 Adprs Psmb2 Epb41 Fam76a Arid1a Mtfr1l Srrm1 Pithd1 Hp1bp3 Ddost Akr7a5 Slc66a1 ENSMUSG00000048406 Acot7
Kcnab2 Rer1 Morn1 Aurkaip1 Acap3 Pusl1 Ube2j2 Rsbn1l Nub1 1700096K18Rik ENSMUSG00000090671 Kcnk3 Cad Prr14l Ywhah Maea Tmem129 Tacc3 D5Ertd579e Man2b2 Anapc4 Nfxl1 Rasl11b Uba6 Cox18
G3bp2 Naaa Tmem175 Gak Idua Ep400 Gm15559 Coro1c Fam222a Triap1 Gatc Ptpn11 Acad10 Brap Atp2a2 Anapc5 Tmed2 Aacs Psph Tyw1 Limk1 Tbl2 Ssc4d Polr2j Get4
Wipi2 Daglb Aimp2 ENSMUSG00000079109 Pomp Uspl1 Mm2pr Hsph1 Col1a2 Gm43921 Samtor Snd1 Pdia4 Dguok Smyd5 Pcyox1 Snrnp27 Nr2c2 Edem1 Raf1 ENSMUSG00000107994 ENSMUSG00000042087 Mlf2 Cracr2a H4c16
Gm43969 BC049715 Amn1 Epn1 Zfp787 Gm45841 Gm36371 Clcn4 Mir5620 Cic Eid2b Yif1b Zfp14 Hspb6 Proser3 Mir9769 ENSMUSG00000097509 Etfb Etfbl Tsg101 Nipa2 ENSMUSG00000087178 Fan1 Gm44686 Sema4b
Whamm Aqp11 Rhog Zbed5-ps Btbd10 Smg1 4930583K01Rik Polr3e Cog7 Gm44987 Plk1 ENSMUSG00000086942 Xpo6 Atxn2l Taok2 Mcmbp Zranb1 Mir210 Phrf1 Mob2 Fadd Naxd Cul4a Pcid2 Slc9d1
Dcun1d2 ENSMUSG00000107742 Gm10060 2610005L07Rik Ikbkb Tti2 Snord13 Snx25 Gm15634 Ints10 ENSMUSG00000110514 Zfp869 Zfp866 Gm20422 Ndufa13 Gm25906 Zfp961 Klf2 Cherp Dnajb1 Rnaseh2a Bbs2 Usb1 Zfp319 Got2
Dus2 Ddx28 Vps4a Gm16208 Cog8 Nip7 Cmtr2 Mphosph6 ENSMUSG00000074065 Dnaaf1 Hsdl1 Gse1 Piezo1 Ankrd11 2810013P06Rik Cog2 Arv1 Ttc13 Gm10722 Gm10717 Bkgd Taf1d Bbs9 Vps11 Hyou1
ENSMUSG00000111088 Fam219b ENSMUSG00000097445 Adpgk Pkm Tle3 ENSMUSG00000074256 Fem1b Skor1 Ppib Aph1b Rab8b Rps27l Sltm Mindy2 Cilk1 Slc17a5 Cox7a2 Morf4l1 Copb2 ENSMUSG00000051074 Armc8 Cep63 Anapc13 Qrich1
Ndufaf3 ENSMUSG00000103103 ENSMUSG00000092915 Mir191 Ip6k2 Pdcd6ip Praf2 Mrpl15 Rb1cc1 ENSMUSG00000090031 Pcmtd1 Rrs1 Tram1 Lactb2 Ptp4a1 Zfp451 Imp4 Vma22 Actr1b Tmem131 Eif5b Txndc9 Cnot11 Rnf149 Tgfbrap1
Uxs1 Wdr75 Gm31812 Asnsd1 Gm28551 Asdurf Stk17b Hspd1 Hspe1 Mob4 Maip1 Tyw5 Clk1 Nbeal1 Ccnyl1 2810408I11Rik Idh1 4933407L21Rik Dis3l2 Eif4e2 Arl4c Per2 Asb1 Cops9 Otos
Rnpepl1 5033417F24Rik Hdlbp Thap4 Atg4b Dtymk Elk4 Dstyk Lax1 Ube2t Ipo9 Csrp1 Ddx59 9230116N13Rik Zbtb41 Swt1 Trmt1l Edem3 2810414N06Rik Cep350 ENSMUSG00000102833 Tor1aip1 Tor1aip2 Tor3a Cacybp
4933417C20Rik Rc3h1 Suco Mettl13 Mpc2 Aldh9a1 Uap1 Gm37748 Pcp4l1 Pigm Cep170 Adss2 Hnrnpu Drc8 Ahctf1 ENSMUSG00000073486 Psen2 Gm31728 Acbd3 Sde2 Mtarc2 Rab3gap2 Kctd3 Flvcr1 ENSMUSG00000097845
D730003I15Rik Ppp2r5a Slc30a1 1700034H15Rik Mthfd1l Nup43 Lats1 Ginm1 B430219N15Rik Cited2 Ncoa7 Rev3l Traf3ip2os1 Fig4 Ak9 Smpd2 Ppil6 Pdss2 Prep Gopc Gm47580 Ccdc138 Mcu ENSMUSG00000071280 Ddit4
Eif4ebp2 Supv3l1 4930507D05Rik Ccar1 Hnrnph3 Pbld2 Herc4 ENSMUSG00000045391 Reep3 Ipmk Snrpd3 Gucd1 Stk11 Cirbp Pwwp3a Rps15 Abhd17a Gm29093 Mob3a Izumo4 Lsm7 Lmnb2 Eef2 Cactin Washc4
Utp20 Cdk17 Ube2n Ppp1r12a Zdhhc17 Nap1l1 Phlda1 Yeats4 Gm48772 Rxylt1 Atp23 ENSMUSG00000040195 Ptges3 Smarcc2 Limk2 Tbc1d10a Ccdc117 Ykt6 Ppia Tbrg4 Fignl1 Pno1 Dnaaf10 Cep68 Sertad2
Aftph Peli1 Cct4 Usp34 Ahsa2 1700030C12Rik Gm47279 Rel Ppp4r3b ENSMUSG00000086725 Prorsd1 ENSMUSG00000085165 Rars1 Lsm11 Canx Clk4 Msantd5l Phykpl Ppp2ca ENSMUSG00000093006 Carinh Rapgef6 Cdc42se2 Gemin5 Rnf187
Snap47 Jmjd4 Flcn ENSMUSG00000087249 4930412M03Rik Tom1l2 Drc3 Alkbh5 Map2k3 Map2k3os Usp22 Prpsap2 Map2k4 Polr2a Med31 4930563E22Rik Ncbp3 Pafah1b1 Pitpna Dbil5 Gemin4 Glod4 Mrm3 Abhd15 Pigs
Ccnq ENSMUSG00000085941 Ksr1 Rhot1 Aatf Mrm1 Septin4 Trim25 Nme1 Nme1-nme2 Cacna1g Pnpo Socs7 Arhgap23 Pcgf2 Pip4k2b Mir8102 Ormdl3 Msl1 Eif1 Nkiras2 Stat5b Naglu Retreg3 Tubg1
Plekhh3 Ubtf Gpatch8 Ccdc43 Map3k14 ENSMUSG00000078635 ENSMUSG00000106014 Map3k3 Strada Tex2 Psmd12 Mtnap1 Vcf1 Fdxr Sumo2 Gga3 Mrps7 Grb2 Trim65 Srp68 Prcd Jmjd6 Mettl23 Mfsd11 Srsf2
Septin9 Syngr2 Gm20708 Socs3 Cyth1 Usp36 Lgals3bp Cbx4 Anapc11 Cenpx Lrrc45 Qtgal Sf3b6 Ubxn2a Rdh14 Gm49326 Rps7 Rnaseh1 Hbp1 Arl4a Arl4aos Immp2l Dnajb9 Mir5627 Strn3
Eapp Ralgapa1 ENSMUSG00000046747 ENSMUSG00000092949 Mia2 Klhl28 Togaram1 Fkbp3 Mis18bp1 Mgat2 Rpl36al Dnaaf2 9330151L19Rik Gm49383 Frmd6 ENSMUSG00000113900 Arid4a 3110056K07Rik Timm9 2700049A03Rik Hif1a Sgpp1 Zbtb1 Fut8 ENSMUSG00000112150
Acot2 Mideas Aldh6a1 Lin52 Dlst Nek9 Tmed8 Samd15 Ahsa1 Vipas39 ENSMUSG00000106561 Sptlc2 Sel1l Zc3h14 Gm10433 Gm48296 Dglucy Cpsf2 Ndufb1 Rin3 Btbd7 Glrx5 ENSMUSG00000113722 Atg2b Gskip
Bcl11b Ccnk Setd3 Wars1 Wdr25 Dync1h1 Gm35558 Wdr20 Eif5 Mark3 2810029C07Rik Coa8 Bag5 Asb13 Gng4 Zfp322a H3c7 H2bc9 Acot13 Tdp2 Mrs2 Bphl ENSMUSG00000113170 Fars2 Lyrm4
Bloc1s5 Gm47400 Eef1e1 Nedd9 Ranbp9 Gm33195 Ippk Sfxn1 Simc1 Higd2a Nop16 Uimc1 Lman2 Caml Ddx46 Pcbd2 Smad5 ENSMUSG00000098614 Ubqln1 ENSMUSG00000021557 ENSMUSG00000114526 Tut7 ENSMUSG00000114354 Ptch1 Habp4
Zfp457 Tent4a Ice1 Pdcd6 Slf1 2210408I21Rik Rps23 Atg10 Tent2 Ap3b1 Gm9776 Tbca Ptcd2 Mrps27 Bdp1 Slc30a5 Nln Sgtb Ppwd1 Cenpk Map3k1 Mtrex Dhx29 Snx18 Nnt
ENSMUSG00000116207 Rpp14 Pdhb Kctd6 Slc4a7 Oxsm Mrps16 Chchd1 ENSMUSG00000097577 Ap3m1 Zmiz1 Gm47920 Ppif Actr8 Tkt Nek4 Bap1 Sh3bp5 Mapk8 Glud1 Shld2 Tspan14 Ddhd1 Mir5131 Gmfb
Osgep Apex1 Pip4p1 Zfp219 Gm49086 Haus4 Homez Rnf31 Psme2 Xpo4 Zdhhc20 Cab39l Setdb2 Nup58 Mipep Mipepos Kpna3 Ctsb Pinx1 Xpo7 Rb1 Sucla2 Zc3h13 Tpt1 Gm4285
Naa16 Cln5 Slain1 ENSMUSG00000093192 Dnajc3 Ipo5 Stk24 Tm9sf2 ENSMUSG00000085615 Nup155 Sub1 Otulin Ropn1l Gm49208 Mtdh Gm48932 Vps13b Zfp706 Gm26766 Klf10 Taf2 Dscc1 Zhx1 Gm29394 Ntaq1
Tyw2 Ndufb9 Tatdn1 Myc Efr3a St3gal1 Zfat ENSMUSG00000093387 4933427E11Rik Jrk Eef1d Tigd5 Sharpin Maf1 Hsf1 Bop1 Zftraf1 Arhgap39 Commd5 Rpl8 Myh9 Ift27 Gm49694 Ankrd54 Cby1
Josd1 Gtpbp1 Sun2 Gm16576 Apobec3 Tab1 Mief1 Atf4 Slc25a17 Xpnpep3 St13 Zc3h7b Mcat Nup50 5031439G07Rik Siral2 Zbed4 Trabd 1810021B22Rik Sco2 Twf1 Cox14 Larp4 ENSMUSG00000100084 Dip2b
Tfcp2 Atp5mc2 Mir688 Naa60 Gm20695 Cdip1 Rogdi Ube2v2 Mzt2 Hic2 Gm49573 Snap29 Pi4ka Dgcr2 Gm20518 Trmt2a Comt Txnrd2 Map3k13 Tra2b Dnajb11 Tbccd1 Nrros Rnf168 Hacd2
ENSMUSG00000116840 Fam162a Mix23 Polq Spice1 Plcxd2 Bbx Zbtb11 ENSMUSG00000102101 Senp7 Nit2 ENSMUSG00000097876 Zfp654 Cggbp1 Chmp2b Nrip1 Usp25 Mrpl39 Hemk2 Bach1 Sod1 Scaf4 Cfap298 ENSMUSG00000116607 Itsn1
Cryzl1 Mrps6 Slc5a3 Gm49711 Morc3 ENSMUSG00000116927 Chaf1b Psmg1 Scaf8 Gm21926 Serac1 Gtf2h5 Mrpl18 Tcp1 Wdr27 1600012H06Rik Chd1 Zfp213 Gm7912 Ccnf Pgp Tsc2 Nthl1 Mrps34 Eme2
Mapk8ip3 Jpt2 Metrn Stub1 Wdr90 Mettl26 Rab11fip3 Luc7l Crebrf Gm17382 Zbtb9 Gm50253 Uqcc2 Nudt3 Gm49741 Taf11 Anks1 Rpl10a Gm49889 ENSMUSG00000066170 ENSMUSG00000097714 Mapk14 Kctd20 ENSMUSG00000117080 BC004004
Cmtr1 Glo1 Pdxk-ps Akap8 Wiz Rgl2 Ring1 Mir219a-1 Gm26940 Mir219c Slc39a7 Rxrb Gm20427 Agpat1 Prrc2a Gm17705 Ddx39b Gm22589 H2-D1 Dhx16 Trim39 Cdc5l B230354K17Rik Tbcc Mrps10
Rab5a Sgo1 Mpnd Lonp1 Ranbp3 Clpp Gtf2f1 ENSMUSG00000109739 Fbxl17 Vapa Twsg1 Ndufv2 Zbtb14 Smchd1 Ndc80 Mettl4-ps1 Spdyaos Lbh Yipf4 Ttc27 Strn Hnrnpll Sos1 Zfp36l2 ENSMUSG00000071036
Ttc7 4833418N02Rik Msh6 Ppp1r21 Mettl4 2700099C18Rik Arhgap12 Kif5b ENSMUSG00000117519 Epc1 Zfp397 Tpgs2 AW554918 Sap130 Polr2d Gm26533 Apc Gm10548 Srp19 Fam53c Hspa9 Snhg4 Paip2 Gm50163 Dnajc18
Sra1 ENSMUSG00000073594 Dele1 1700086O06Rik Rnf14 Ndfip1 Commd10 ENSMUSG00000117588 Dtwd2 Gm16283 Cep120 Lmnb1 ENSMUSG00000093026 Mir378a Sec11c Mex3c Cxxc1 Rpl17 Gm23301 Snord58b Ier3ip1 ENSMUSG00000117732 Ndufs8 Unc93b1 Gstp1
ENSMUSG00000097233 Ankrd13d Pcx Actn3 Zdhhc24 B4gat1 Gm50388 Brms1 Fam89b Mrpl49 Fau Sf1 ENSMUSG00000079467 Prdx5 Trmt112 Esrra Vegfb Stip1 Tmem179b Uqcc3 Eef1g Ccdc86 Cep78 C130060C02Rik Ostf1
Nmrk1 Cdc37l1 Ermp1 Pten Pcgf5 Marchf5 Cpeb3 Kif11 Sorbs1 Frat2 Pi4k2a Entpd7 Ndufb8 Hif1an Slf2 Armh3 4930505N22Rik Ldb1 Arl3 Sfxn2 Borcs7 Pdcd4 ENSMUSG00000043623 Fam204a Cacul1
ENSMUSG00000092655 Sephs1 ENSMUSG00000103570 Mllt10 Pdss1 ENSMUSG00000069136 Mrpl41 Nrarp Ndor1 Tmem203 Tprn Anapc2 Ssna1 Man1b1 Abca2 Rabl6 Tmem250 Pmpca Entr1 Inpp5e Med22 Rpl7a Gm23969 Cacfd1 Wdr5
Ttf1 Setx Coq4 Trub2 Sptan1 Set Tbc1d13 Dolpp1 Ntmt1 Slc25a25 Eeig1 Pbx3 Gapvd1 Hspa5 Fbxw2 Morn5 Ndufa8 Dennd1a Rpl35 Mmadhc Gm13483 Tank Spc25 Mettl5 ENSMUSG00000085735
Ola1 Nfe2l2 E030042O20Rik Rbm45 Prkra Psmc3 Gm13778 Dgkz Ext2 Api5 Trim44 Apip Pdhx Dnajc24 ENSMUSG00000074981 Ccdc34 Arhgap11a Gjd2 Gjd2os Rtf1 Gm28042 ENSMUSG00000087458 Jmjd7 Ehd4 Snap23
Stard9 Pdia3 Catsper2 Mfap1a Tmem87b Snrpb Idh3b Pank2 Mkks Slx4ip Gm56450 Dstn Rrbp1 Snx5 Mgme1 Gzf1 Apmap Nanp Tbc1d20 Rbck1 Tpx2 Pdrg1 Cbfa2t2 Pxmp4 Eif6
Gm16098 Cep250 Cpne1 Rbm12 Gm28036 Snhg17 Top1 Ctsa Neurl2 Zfp335os Trp53rka Slc9a8 Rnf114 Spata2 Rae1 Rbm38 Gm20490 Psma7 Ss18l1 Slco4a1 Mrgbp Zgpat Arfrp1 Tcea2 Rgs19
E2f5 Ythdf3 Armc1 Gyg1 Nceh1 Ndufb5 Mrpl47 Ttc14 Dcun1d1 ENSMUSG00000085655 Mccc1 Mccc1os Ccna2 Hspa4l 6430590A07Rik Gm22043 Pgrmc2 Rab33b Gm38160 Maml3 Rfxap Dhx36 Tiparp 4931440P22Rik Rapgef2
6430573P05Rik Fbxw7 Etv3 Mex3a Lamtor2 Flad1 Ltap1 Ubap2l Gm53012 Them4 Vps45 ENSMUSG00000106431 Gm38227 Notch2 Csde1 Lrig2 ENSMUSG00000105659 Slc16a1 Rbm15 Psma5 ENSMUSG00000085102 Gpsm2 Eeig2 Rnpc3 Extl2
Slc30a7 Sass6 Trmt13 ENSMUSG00000057359 Mir760 ENSMUSG00000105057 Snora24 ENSMUSG00000104960 Ap1ar Gm43653 Gar1 Pla2g12a Ppa2 Gm43254 Ube2d3 4930539J05Rik Ppp3ca Metap1 Eif4e Tspan5 Lmo4 Rpf1 Prkacb Fubp1 Rabggtb
ENSMUSG00000065463 Gm43400 Ankrd13c Srsf11 Bpnt2 Ccne2 Virma Pdp1 1700123M08Rik Cpne3 Ccnc Ufl1 Casp8ap2 Ube2j1 4933421O10Rik Rars2 Orc3 Aptx Dnaja1 Mir207 Dcaf12 Enho Gm12406 Clta Fbxo10
Exosc3 Stx17 Erp44 Invs Nipsnap3b Rad23b Elp1 Abitram Ptbp3 ENSMUSG00000046145 Slc31a1 Fkbp15 Cdk5rap2 Megf9 Snapc3 Rraga Dennd4c Usp24 Ttc4 Magoh Cpt2 Kti12 Faf1 Efcab14 Faah
Ipp Akr1a1 Rps8 Gm26330 Snord55 P3h1 AU022252 Ybx1 Hivep3 Ctps1 Cap1 Mycbp Sf3a3 Yrdc 1110065P20Rik Snip1 Mrps15 Smim12 Phc2 Khdrbs1 Ptp4a2 Mecr Atp5if1 Gm12999 Ppp1r8
Stx12 Gm13033 Wdtc1 Clic4 Srsf10 Hmgcl Eloa Hnrnpr Zbtb40 Cdc42 Aldh4a1 Crocc Szrd1 Spen Plekhm2 Dnajc16 2510039O18Rik Mthfr Clcn6 Agtrap Ubiad1 Pgd Tmem201 Slc25a33 H6pd
Camta1 Dnajc11 Phf13 Klhl21 Gm9768 Nol9 Tas1r1 Icmt Rpl22 Pex10 Slc35e2 Mib2 Ssu72 Ccnl2 Fam133b Gm43017 Phtf2 Tmem60 Klhl7 Nup42 Cdk5 Chpf2 Prkag2 Rbm33 Nom1
Ost4 Slc5a6 Atraid ENSMUSG00000101678 Gtf3c2 Eif2b4 Snx17 Zfp513 Nrbp1 Gm9970 Fosl2 Ppp1cb Gm43312 Add1 Mir7036b Nop14 Grk4 Rgs12 Bloc1s4 Gm43701 Mrfap1 Wdr1 Lap3 Wdr19 Ube2k
Rhoh Fryl Snora26 Dancr Gm43416 Chic2 Ppat Paics Ythdc1 Uso1 Bmp2k Gm9484 Paqr3 Hnrnpdl Coq2 Mrps18c Helq Gm43511 Btbd8 Rpl5 Ccdc18 Tmed5 Zfp1007 Chfr Ankle2
ENSMUSG00000104970 Fbrsl1 Gm42596 Ddx51 Noc4l Ulk1 Kctd10 Ube3b Mmab Mvk Sppl3 Mlec Cox6a1 ENSMUSG00000107288 Gcn1 Prkab1 Fbxo21 ENSMUSG00000088085 Slc8b1 Ddx54 Rita1 Naa25 Tmem116 Erp29 Mapkapk5
Atxn2 Sh2b3 Pheta1 ENSMUSG00000104719 Fam216a Gpn3 P2rx4 Orai1 ENSMUSG00000106555 Psmd9 Zcchc8 Gm37415 Kmt5a Ran Cct6a Styxl1 Mdh2 Pop7 9130604C24Rik Zscan21 Cops6 Mblac1 Psmg3 Gm26938 Iqce
Brat1 Foxk1 Ints15 Gm42501 Rac1 Usp42 ENSMUSG00000097287 Eif2ak1 Lmtk2 Smurf1 Arpc1a Zfp655 Rpl21 Pan3 Hmgb1 Pon2 Zfp800 Hilpda Ahcyl2 Nrf1 Mkln1 Mkln1os Cyren Wdr91 Trim24
Ubn2 Adck2 Casp2 Zfp746 Tra2a Pals2 Cbx3 Hibadh Znrf2 Gars1 Pyurf Immt Gm44771 0610030E20Rik Mat2a Particl Hk2 ENSMUSG00000079511 Ccdc142 Mrpl53 ENSMUSG00000087578 Tet3 Tex261 Paip2b Sfxn5
Mxd1 Isy1 Cnbp ENSMUSG00000107798 Copg1 Zxdc Nup210 ENSMUSG00000097693 1810044D09Rik Kbtbd8 ENSMUSG00000085413 Tmf1 Trnt1 Thumpd3 Gm43868 Brk1 Mbd4 Ift122 Csgalnact2 Rad52 ENSMUSG00000097831 Il17ra Gapdh Fkbp4 Gm10069
Etv6 Lrp6 Borcs5 Fam234b Recql Golt1b Kras Gm15706 Klhl42 Caprin2 Sinhcaf Resf1 Cnot3 ENSMUSG00000085039 Ppp6r1 Gm44878 Rpl28 Zfp78 Zfp110 Trim28 Ube2m Bicra Inafm1 Zc3h4 Gm29443
Irf2bp1 Vasp Zfp428 Erf Zfp59 Dyrk1b Supt5 Rps16 ENSMUSG00000077711 Samd4b Actn4 Zfp30 Zfp146 Gm5113 1700020L13Rik Wdr62 Kmt2b Uba2 Gm12758 ENSMUSG00000086526 Cep89 Faap24 Nudt19 Gm33989 Josd2
ENSMUSG00000074141 Gm15545 Prmt1 Scaf1 Sergef Prmt3 Mtmr10 Gm45212 Asb7 Lins1 Mef2a Klhl25 Polg ENSMUSG00000108599 Cib1 Gdpgp1 Crtc3 Iqgap1 2900076A07Rik Crebzf Acer3 Thap12 ENSMUSG00000086477 Uvrag Gm45185
Stim1 Rrp8 Ilk Taf10 Mrpl17 Tmem9b 4930431P19Rik Ipo7 Zfp143 ENSMUSG00000073867 Swap70 Rnf141 Far1 Copb1 Psma1 Snord14a Rps13 Gm44777 Gde1 Thumpd1 ENSMUSG00000053081 Usp31 Katnip Gtf3c1 Sbk1
Bola2 Slx1b Kctd13 Zfp771 Prr14 Bcl7c Mir762 Zfp668 Rusf1 Wdr11 Nsmce4a Fam53b Edrf1 9430038I01Rik Inpp5a Zfp511 Tubgcp2 Scart2 Bet1l Ric8a Rnh1 Taldo1 Tspan4 Nap1l4 Trappc5
Gm45231 Map2k7 Gm49320 Zfp958 Arglu1 Mir7654 Abhd13 Ankrd10 Mir7238 Tubgcp3 4931415C17Rik Fbxo25 Cln8 Vps36 Smim19 Slc20a2 Gins4 Ash2l Rnf170 Hook3 Gm45692 Eif4ebp1 Gsr Cldn23 Vps37a
Cnot7 Asah1 Cfap97 Rwdd4a Trappc11 Cdkn2aip E030037K01Rik Clcn3 ENSMUSG00000045746 Klhl2 Tmem192 Gm45242 Naf1 Zfp868 Isyna1 Pik3r2 ENSMUSG00000100691 Map1s Mvb12a Zfp709 Ap1m1 Eps15l1 Gm45779 Lsm6 Mmaa
ENSMUSG00000097174 Gipc1 Farsa Tnpo2 Man2b1 Dnaja2 Siah1a ENSMUSG00000074178 Heatr3 ENSMUSG00000055968 Mir7071 Tent4b Amfr Herpud1 Gm15890 Nlrc5 Psme3ip1 Rspry1 Cfap20 Cnot1 4930513N10Rik Tsnaxip1 Ranbp10 Nfatc3 Zfp90
Txnl4b Dhx38 Dhodh Ap1g1 Phlpp2 Gm17344 Mtss2 Kars1 Terf2ip Gan Fbxo31 Map1lc3b Slc7a5 ENSMUSG00000074052 Banp Gm27011 Spg7 Vps9d1 Zfp276 Ccsap Abcb10 Fsaf1 Gnpat Sprtn Exoc8
Coa6 Tarbp1 Gm26397 Tomm20 Gm10720 Msantd4 Tmem123 Panx1 Chordc1 Zfp560 ENSMUSG00000110910 Ppan Tyk2 Qtrt1 Gm16853 Rab3d Zfp810 Matcap2 Rp9 Dpy19l1 Gm47772 Herpud2 Gm29642 Septin7 Snx19
ENSMUSG00000111109 Zbtb44 Hyls1 Pate2 Siae Tbrg1 Oaf Nectin1 Ift46 Ppp2r1b Acat1 Hmg20a Peak1 Parp6 2300009A05Rik Gm16759 Map2k1 Usp3 Tpm1 Bnip2 Gm28731 Rnf111 Gm10642 Rab27a Mapk6
4933433G15Rik Tmod3 Gclc Fbxo9 Mto1 Gm17324 Ube3d Dop1a Snhg5 Dipk2a Gk5 Atp1b3 Faim Dbr1 Dnajc13 Mrpl3 Nudt16 Wdr82 Dusp7 Rassf1 Rbm6 Ip6k1 4930535L15Rik Impdh2 Ccdc51
Tma7 Dhx30 Mir6236 Setd2 Nbeal2 Lrrfip2 Dync1li1 Stt3b Rbms3 ENSMUSG00000097240 Cmc1 Gm17399 Oxsr1 Rpl14 Higd1a ENSMUSG00000111079 Exosc7 Zdhhc3 1810030O07Rik Steep1 Rbmx2 Hmgb3 Emd Mtcp1 Brcc3
Cmc4 Rpl36a Klhl34 Ap1s2 Msl3 Snhg6 Ncoa2 Arid5a Cnnm4 Cnnm3 Ankrd39 Sema4c ENSMUSG00000087589 Cox5b Lipt1 Rpl31 Creg2 ENSMUSG00000097083 AI597479 Ercc5 Slc39a10 Nabp1 Nab1 Ankrd44 Coq10b
ENSMUSG00000103030 Mars2 Plcl1 1700066M21Rik 4930558J18Rik Aox1 Bzw1 Gm20257 Stradb Trak2 Cyp20a1 Klf7 Plekhm3 Pikfyve Map2 Ikzf2 Atic Tmem169 Pecr Ctdsp1 Retreg2 Gm28294 Gmppa Acsl3 Utp14b
Wdfy1 Mrpl44 Cul3 Gm6189 Gm18342 Sp140 Cab39 Ptma Lrrfip1 Capn10 Sned1 Ppp1r7 Relch Pign Zcchc2 Gm7160 Phlpp1 Gm20753 Tsn Ralb Steap3 Ccnt2 2900009J06Rik Rab3gap1 Dyrk3
Srgap2 Slc45a3 Gm29103 Rbbp5 6030442K20Rik Cyb5r1 Ptpn7 Ptprv Zfp281 Platr23 Aspm Glrx2 Rgs2 Tpr Odr4 Tsen15 Dhx9 Gm9530 Abl2 Fam20b 4930523C07Rik Mrps14 Sft2d2 Mpzl1 Creg1
Tada1 Tmco1 Mgst3 Nuf2 Uhmk1 4930500M09Rik Ncstn Copa Exo1 Sdccag8 Parp1 H3f3a H3f3aos Tmem63a Fbxo28 Trp53bp2 ENSMUSG00000073482 Tatdn3 Nsl1 A330023F24Rik Gm16897 Zbtb2 Rmnd1 Dcph1 Utrn
ENSMUSG00000019865 Vta1 Ifngr1 Tbpl1 LOC139637970 Epb41l2 Cenpw Hddc2 Traf3ip2 Gm16364 Cd164 Sesn1 Bend3 Mtres1 Hace1 Gcc2 Dnajb12 Psap Sgpl1 Lrrc20 Vps26a Ddx21 Gm47257 Sirt1 Cisd1
Zwint Bcr Prmt2 Bsg Gm25794 Polrmt Ndufs7 Mex3d Btbd2 Sf3a2 Plekhj1 Map2k2 Mfsd12 Fzr1 Celf5 Ncln Gna11 Sirt6 Uqcc6 Nfyb Txnrd1 Tcp11l2 Fhl4 Tmem263 Rtcb
Chpt1 Arl1 Gm4925 Actr6 Tmpo Fgd6 Vezt Gm49628 Cep83 Cep83os Btg1 ENSMUSG00000055108 Rab3ip ENSMUSG00000112627 Frs2 Cpsf6 Slc35e3 Nup107 Saxo6 Dyrk2 Cand1 Tbk1 Xpot Ppm1h Mir8104
Mon2 Mettl1 Eef1akmt3 B4galnt1 R3hdm2 ENSMUSG00000087163 Stat2 Ankrd52 ENSMUSG00000088393 Mir8105 Zc3h10 Pa2g4 Suox Pym1 Bloc1s1 Gm31793 Rnf215 Ewsr1 Rhbdd3 Xbp1 Mrps24 Pold2 Tmed4 ENSMUSG00000086839 Purb
Snora9 Snhg15 Ppp3r1 Rab1a ENSMUSG00000085665 Sanbr Pus10 Pex13 Pnpt1 Mtif2 Rtn4 Snrnp25 Ubtd2 Npm1 Pwwp2a Ttc1 Ublcp1 Trim41 Zfp62 Cnot6 Rufy1 Sec24a Xtbd1 Cdkl3 Vdac1
9530068E07Rik Uqcrq Irf1 Atox1 G3bp1 Zfp39 ENSMUSG00000086063 Mrpl55 2610507I01Rik Arf1 Mprip Gid4 Atpaf2 Llgl1 Top3a Smcr8 Natd1 Zswim7 Ttc19 Lrrc75a Mmgt2 Borcs6 Mpdu1 Mir1934 Plscr3
Eif5a Dvl2 Arrb2 Slc25a11 Rnf167 Kif1c Inca1 Rabep1 Rpain Nup88 C1qbp Dhx33 Derl2 Mis12 Txndc17 Tax1bp3 Emc6 Slc43a2 Inpp5k Blmh Git1 Dhrs13 Dhrs13os Bltp2 Poldip2
Vma12 Ift20 Tnfaip1 Wsb1 ENSMUSG00000084969 Psmd11 Cct6b Zfp830 Lig3 Gm11423 Nle1 Slfn5 Tada2a Myo19 Pigw Supt4a ENSMUSG00000018378 Mrps23 Akap1 Utp18 Mbtd1 Tob1 Rsad1 Lrrc59 Xylt2
Gm11542 ENSMUSG00000085578 4833417C18Rik Ube2z Cbx1 Osbpl7 Gm11574 Rpl19 Top2a Acly Stat5a Stat3 Vps25 Psme3 Tmub2 Atxn7l3 Kif18b Gosr2 C130046K22Rik Nsf Arf2 Kansl1 Cdc27 Myl4 Tlk2
ENSMUSG00000099681 Dcaf7 Limd2 ENSMUSG00000075480 Ddx42 Ccdc47 Ern1 Cep95 Ddx5 Helz ENSMUSG00000059706 Gna13 Gm11696 Nherf1 Kctd2 Atp5pd Galk1 H3f3b Unk Mrpl38 Ubald2 Cygb Snhg16 Timp2 Eif4a3
Rnf213 Chmp6 Mrpl12 Slc25a10 Arhgdia ENSMUSG00000102881 Aspscr1 Gps1 Rfng Cybc1 Rab10 Dtnb Ncoa1 Itsn2 Gm3625 Pum2 Smc6 Gen1 Rock2 Odc1 Cpsf3 ENSMUSG00000062352 Iah1 Ywhaq Gm4419
